# HP_HYPERKERATOTIC_PAPULE

Organism: Homo sapiens
Source: MSigDB 2026.2.Hs, Human Phenotype Ontology

Hyperkeratotic papule. A circumscribed, solid elevation of skin with no visible fluid, varying in size from a pinhead to less than 10mm in diameter at the widest point that is composed of localized hyperkeratosis (the latter may be demonstrated histopathologically). [PMID:3632007]

Members (17):
- AAGAB (alpha and gamma adaptin binding protein)
- ATP2A2 (ATPase sarcoplasmic/endoplasmic reticulum Ca2+ transporting 2)
- CCDC91 (coiled-coil domain containing 91)
- COL14A1 (collagen type XIV alpha 1 chain)
- COL7A1 (collagen type VII alpha 1 chain)
- ENPP1 (ectonucleotide pyrophosphatase/phosphodiesterase 1)
- GJB2 (gap junction protein beta 2)
- GJB6 (gap junction protein beta 6)
- KRT1 (keratin 1)
- KRT14 (keratin 14)
- KRT5 (keratin 5)
- LRP1 (LDL receptor related protein 1)
- MBTPS2 (membrane bound transcription factor peptidase, site 2)
- POFUT1 (protein O-fucosyltransferase 1)
- POGLUT1 (protein O-glucosyltransferase 1)
- PSENEN (presenilin enhancer, gamma-secretase subunit)
- SAT1 (spermidine/spermine N1-acetyltransferase 1)

Exact source: HP:0045059
